Organism: Homo sapiens
Source: DSigDB
Evidence: text mining of abstracts

Genes named with it (14):
- AGT (angiotensinogen): PMID 20236617, 22199120, 22848833, 24295263, 23722201
- AURKB (aurora kinase B): PMID 21375692, 20090473, 22743139, 24099862, 24099862, 24099862
- CNP (2',3'-cyclic nucleotide 3' phosphodiesterase): PMID 20802376, 21147145, 23542429, 22133375, 23141169, 23186653
- CSF2RA (colony stimulating factor 2 receptor subunit alpha): PMID 20966614, 22935423, 20178049, 22546688, 20563546, 20610569
- DDR2 (discoidin domain receptor tyrosine kinase 2): PMID 23200862, 20601886, 20601886, 22959861, 24297249, 21816187
- EDN1 (endothelin 1): PMID 20399429, 23347427, 23347427, 23347427, 23101261, 24562677
- HESX1 (HESX homeobox 1): PMID 23547980, 24373811, 22145138, 23364529, 20090473, 20610569
- IGFBP1 (insulin like growth factor binding protein 1): PMID 22308853, 23043793, 21815902, 22700586, 20006904, 19897599
- KNG1 (kininogen 1): PMID 20457196, 23347427, 21784987, 20584115, 23054060, 24138103
- NPPB (natriuretic peptide B): PMID 23547980, 24373811, 24120372, 23364529, 20090473, 20610569
- NPRL3 (NPR3 like, GATOR1 complex subunit): PMID 24899572, 23331536, 22421372, 22421372, 23709034, 21457229
- OPTN (optineurin): PMID 21170077, 23127564, 23352981, 21042458, 20656372
- PDE1B (phosphodiesterase 1B): PMID 23186653, 23649864, 19900965, 19900965, 25022512, 24424715
- PLB1 (phospholipase B1): PMID 22199120, 23808942, 19900965, 25022512, 24424715, 25020338

Compound: Natriuretic peptide, C-type
